LEF1 (lymphoid enhancer binding factor 1)
Homo sapiens, ChEA3 tissue library, urinary

Content: genes co-expressed with the factor in samples of this tissue

Co-expressed genes (300):
AFF3, PCOLCE, GNG2, TMEM131L, ALDH1A2, TRIL, FOXC2, GLI1, HOXA10, NCAM1, MEIS1, CD248, PKDCC, SMO, TMEM98, SCARF2, MEIS2, GLI2, SAMD11, NR2F1, ITGA9, FAM53C, MARCKSL1, CACHD1, ZFTA,
SSBP3, RBM38, FNDC5, HOXD11, RNF122, BACH2, RNF166, GPC3, DAAM2, TGIF2, NREP, CNTN4, CHTOP, FYN, C1orf198, EVL, CDH9, MFAP2, SNCA, HNRNPDL, CCDC8, ZNF423, CD19, SMAD9, ASXL3,
LIMD2, NKD1, HIC1, SEPTIN6, ZMYM4, TMCC2, HOXA11, H1-10, HOXC4, NFATC4, EDNRA, GRAMD1A, RBM4B, DCAF12, ZNF629, BOC, TCL1A, KAT6B, GDNF, EFNB3, NAALAD2, AUTS2, GFOD3P, CERKL, DPP6,
TBX22, KANK4, ZCCHC24, COLGALT2, MYH10, DACT1, SPSB4, NR2F2, CH17-5A7.1, GFRA2, HBBP1, MEST, MEX3A, TLE4, CRTC3, IGLL1, ROBO2, LRP4, DCP1A, KDM2B, RP11-1212A22.4, FBXL7, ZBTB46, TTC28, USP11,
SMARCD3, GSE1, CLIP3, MAZ, HBZ, MEX3B, SPTB, HOXD10, ALAS2, PLEKHO1, HOXA6, FOXD2, CSH1, ROR2, FGD1, COL9A3, TRO, ADGRL3, LILRA4, DCHS1, ADAMTS10, NFE2, SHISA3, HBM, VPREB1,
GPR162, WNT11, ZAP70, ID4, KLF12, PRDM11, EBF1, ICOS, NPIPP1, DNTT, CD7, HBA1, PLEKHG2, HOXA3, ATXN7L3B, IRF2BP2, CADM1, COL26A1, HBE1, IL11RA, ARMH1, PHOSPHO1, SPECC1L, DGKD, WASF1,
MYL4, LRRC4B, CD79B, IL21R, RUNDC3A, CRISPLD1, AHSP, HNRNPA1L2, SLC26A10P, EMILIN3, HEMGN, RCN1P2, ADGRL1, ZKSCAN2, OCA2, GYPB, MDK, ZNF362, LGR5, TBC1D10C, ZCCHC3, HBQ1, RBM4, KIR3DS1, ZBED3,
ISLR, ZNF275, CDON, SLC32A1, TRAV1-1, STMN1, DACH1, CFAP20, OLFML3, CORO1A, SASH3, UNC5C, SF1, HBG1, DBH, HOXC10, CNTFR, GDF11, ADGRA2, TRBV7-4, RTL5, C11orf21, GABRR1, COL21A1, EPB42,
RP1-152L7.5, ITGA4, TRBV21-1, TRIM58, CCDC88A, MTA1, IFIT1B, CPXM1, BRSK1, TSPAN32, SFPQ, EPB41, WT1, CNIH2, FAM168A, BRD3, MAGED2, CSNK1A1P1, FAM171A2, HBB, EMILIN1, PHF10, HOXA5, IL17RD, TRAV2,
PTK7, CCN4, HMGN2P15, CDH11, CDO1, GPX7, CDC14A, DNMT3A, RRP7BP, GLI3, CACNA1G, WDR48, UNK, DENND5B, KIR2DL3, HMGN2, ADGRL2, TWIST1, SNCAIP, HOXA9, RBBP6, HEYL, CCR7, ZRANB2, TRDC,
DENND6A, TCF7, DIPK1B, AC240274.1, SDK2, ARID5A, LRRC4C, BCL9, RUBCNL, KHDRBS1, VASH1, MAP9, KLF1, BAHCC1, HEPH, IKZF4, RNF144A, HAUS5, TTYH2, YPEL4, RP11-384K6.6, SRSF12, STIM2, CHN1, PLAGL1,
NEO1, PRPF38A, SPTA1, NCOA5, JUND, GYPA, MACROH2A2, ZNF618, PRKRA, BACE1, RAG2, ALX1, RP11-1277A3.2, AGTR2, FZD2, CBX2, PARP16, PPIEL, HBG2, ST6GAL2, ZCCHC18, FST, MAML1, HBA2, TLE1
